Organism: Mus musculus
Source: miEAA, GO Annotations indirect mature

microRNAs (28):
mmu-miR-466e-5p mmu-miR-466a-5p mmu-miR-15a-5p mmu-miR-758-3p mmu-miR-466d-5p mmu-miR-3471 mmu-miR-1971 mmu-miR-324-3p mmu-miR-466k mmu-miR-218-5p mmu-miR-466n-5p mmu-miR-466l-5p mmu-miR-1981-5p mmu-miR-466j mmu-miR-301b-3p mmu-miR-5125 mmu-miR-9-5p mmu-miR-466m-5p mmu-miR-297a-5p mmu-miR-3110-5p mmu-miR-30e-5p mmu-miR-669m-5p mmu-miR-466h-5p mmu-miR-466p-5p mmu-miR-1187
mmu-miR-466i-5p mmu-miR-19b-3p mmu-miR-466i-3p

microRNA set: UDP-galactose:glucosylceramide beta-1,4-galactosyltransferase activity (GO:0008489)
